Relations of Homo sapiens ZC2HC1B in curated interaction databases, through Pathway Commons

ZC2HC1B interacts with AGTPBP1 (BioGRID) [PMID 33961781]; CACNG1 (BioGRID) [PMID 33961781]; CAPS (BioGRID) [PMID 33961781]; CASTOR1 (IntAct/BioGRID) [PMID 32296183]; CFTR (IntAct) [PMID 35156780]; CIT (BioGRID) [PMID 31586073]; DPH1 (BioGRID) [PMID 33961781]; DPH2 (BioGRID) [PMID 33961781]; GABPA (IntAct/BioGRID) [PMID 32296183]; NCK2 (IntAct/BioGRID) [PMID 32296183]; NFKBID (IntAct/BioGRID) [PMID 32296183]; OR2M7 (BioGRID) [PMID 33961781]; OR52K2 (BioGRID) [PMID 33961781]; POTEE (BioGRID) [PMID 33961781]; REP15 (BioGRID) [PMID 33961781]; TUBA1A (BioGRID) [PMID 33961781]; TUBA1C (BioGRID) [PMID 33961781]; TUBA4A (BioGRID) [PMID 33961781]; TUBB (BioGRID) [PMID 33961781]; TUBB2A (BioGRID) [PMID 33961781]; TUBB2B (BioGRID) [PMID 33961781]; TUBB3 (BioGRID) [PMID 33961781]; TUBB4A (BioGRID) [PMID 33961781]; TUBB4B (BioGRID) [PMID 33961781]; TUBB8 (BioGRID) [PMID 33961781].
ZC2HC1B interacts with TUFM (IntAct/BioGRID) [PMID 30021884]; ZGPAT (IntAct/BioGRID) [PMID 32296183].